zinc ion import across plasma membrane
Candida albicans SC5314, Gene Ontology annotations

The directed movement of zinc(2+) ions from outside of a cell, across the plasma membrane and into the cytosol.

Identifier: GO:0071578
Synonyms: zinc II ion plasma membrane import; zinc II ion transmembrane import; zinc import; zinc ion import into cell; zinc uptake
Parent terms: is a zinc ion transmembrane transport; is a inorganic cation import across plasma membrane
Aspect: biological process
Evidence codes: IBA biological aspect of ancestor; IMP mutant phenotype

Genes annotated directly (1):
- ZRT2 (low-affinity Zn(2+) transporter): acts upstream of or within, IMP PMID:29727465 | involved in, IBA
